D3/5-HT receptor modulator-1
Homo sapiens, Probes & Drugs

Targets (14):
- ADRA1A (adrenoceptor alpha 1A): biochemical pActivity 8.22
- ADRA1B (adrenoceptor alpha 1B): biochemical pActivity 8.22
- ADRA1D (adrenoceptor alpha 1D): biochemical pActivity 8.22
- ADRA2A (adrenoceptor alpha 2A): biochemical pActivity 7.37
- ADRA2B (adrenoceptor alpha 2B): biochemical pActivity 7.37
- ADRA2C (adrenoceptor alpha 2C): biochemical pActivity 7.37
- DRD1 (dopamine receptor D1): biochemical pActivity 6.03
- DRD2 (dopamine receptor D2): biochemical pActivity 6.58; cellular pActivity 6.07
- DRD3 (dopamine receptor D3): biochemical pActivity 8.35; cellular pActivity 7.6
- HRH1 (histamine receptor H1): biochemical pActivity 7.82
- HTR1A (5-hydroxytryptamine receptor 1A): biochemical pActivity 7.92
- HTR2A (5-hydroxytryptamine receptor 2A): biochemical pActivity 7.82
- HTR2C (5-hydroxytryptamine receptor 2C): biochemical pActivity 6.69
- KCNH2 (potassium voltage-gated channel subfamily H member 2): cellular pActivity 6.03
